Organism: Xenopus tropicalis
Source: Gene Ontology annotations
Aspect: molecular function
Evidence codes: IBA biological aspect of ancestor; IEA electronic annotation

Genes annotated directly (1):
- porcn (porcupine O-acyltransferase): enables, IEA; IBA

GO term: palmitoleoyltransferase activity
Catalysis of the transfer of a palmitoleoyl group, a 16-carbon monounsaturated fatty acid (C16:1), to an acceptor molecule.
Identifier: GO:1990698
Parent terms: is a acyltransferase activity, transferring groups other than amino-acyl groups
